Gene list: MP_ABNORMAL_CORNEA_WOUND_HEALING
Species: Mus musculus
Database: MSigDB 2026.2.Mm, Mammalian Phenotype Ontology
Description: aberrant process of repair of trauma to the cornea, especially that caused by physical means
Exact source: MP:0020861

Members (6):
- Abcb5 (ATP-binding cassette, sub-family B member 5)
- Ace2 (angiotensin converting enzyme 2)
- Bnc1 (basonuclin zinc finger protein 1)
- Clic4 (chloride intracellular channel 4)
- Lum (lumican)
- Sdc1 (syndecan 1)
